Organism: Homo sapiens
Source: Harmonizome dataset COMPARTMENTS Text-mining Protein Localization Evidence Scores
Set type: cellular component
Association: protein-cellular component associations from automated text-mining of biomedical literature
Measurement: association by text-mining

Genes (585):
SEMA3A, NTN1, NGF, NRP1, GAP43, SEMA3F, SEPTIN5, CDC42, RTN4R, EFNA5, SEMA4D, MAP1B, PLXNB1, MAG, PLXNA1, BDNF, STMN2, CNTN2, OMG, CRMP1, CDH2, DPYSL2, RAC3, RAC1, NEO1,
RTN4, SEPTIN7, SEMA3C, NCAM1, EPHB3, NRP2, EPHA4, ROBO2, L1CAM, NRCAM, SEMA3E, PLXNA4, PLXNA3, DCC, UNC5A, RGMA, CDK5, DPYSL3, RRAS, SRC, NTF3, EFNA2, SEMA5B, AKT1, NDUFB11,
SEMA3B, NGEF, SEMA3D, NIM1K, ACTG1, ROBO3, FYN, EPHB2, ACTB, FN1, NGFR, DPYSL5, CALM3, CALM2, CALM1, MAP2, IGF2BP1, TRPC5, ROBO1, RYK, SYN1, TUBA1A, FARP2, GDNF, RND1,
MAPT, SYP, PFN1, FMN1, TNC, UNC5C, DPYSL4, VASP, PFN2, NEUROD6, PFN4, EFNB1, TNR, DCX, MSN, SEMA4A, RDX, RAPH1, DRAXIN, PAFAH1B1, MARCKS, TRPC1, SEMA6C, SMN2, SORCS2,
EZR, DCTN1, SEMA5A, GPRIN1, EFNA1, GPR162, STK38, FGF2, UNC5B, RUFY3, DPYS, MYO5A, LINGO1, PLXNA2, PTPRS, PLXNB3, PTP4A2, PTPN11, GSK3B, HNRNPR, EPHB1, EFNB2, PTPRD, RAB40AL, PTPN12,
LSAMP, EPHA3, TECTA, EXOC3, SHH, ENKUR, DBN1, WNT5A, FSCN1, EFNB3, LIMK1, BASP1, PXN, DSCAM, EXOC5, MAP4, KIF2A, PLXND1, SEMA4F, IGF1, NCS1, STMN3, ARHGAP1, NTF4, MAPRE3,
EXOC2, ARF3, MCF2, DNAH14, DNAH12, TH, COPA, PKN1, PAK1, CTTN, TNFRSF19, RAP2B, DNM2, VCL, SAR1A, DNAH5, WAS, RAB1B, DISC1, DCLK1, DYNC1H1, NCAN, CLIP1, MYLK, MMP24,
PTPN3, PTPRF, FRMPD4, CSMD1, TPM1, AMPH, PTPRZ1, MICAL1, DCLK2, MAP4K4, DNAH9, CHL1, DUSP12, LMTK1, TAMALIN, EPHA7, CNTN6, NOL12, EXOC7, ACHE, FRK, CNTF, GPRIN2, PCDH11Y, LMTK2,
NRSN2, SMN1, SNCB, PCDH11X, CLSTN1, EPHA2, INPP5J, KLHL2, MARCHF7, FGFR2, B3GAT1, MSMP, NTNG2, BCAN, VAV2, AGO3, KIF3C, SPAST, DVL1, TIAM1, SUMO1, RHOQ, MOB2, DUSP8, IGSF8,
TRPC3, LIN9, PALLD, DYRK2, PACSIN1, EFS, CLASP2, MYO10, HERC5, RAX2, GEMIN7, ARHGEF7, NSF, CHAT, ARHGEF12, ARHGAP18, NCK1, NEXN, STARD13, DYRK4, TRIM9, ZIC2, SPON1, CHN1, PREP,
SSH1, LIMK2, ISL2, TRPC4, PDCL3, GEMIN6, CC2D1B, TENM1, PPM1H, WNT7A, ADORA2B, GLB1, JUN, NRTN, KIF21A, ZNF699, SPAG9, RASA1, FZD1, MDGA2, METTL13, NPS, SFTPA1, ACAN, ULK1,
MYBL1, ANK2, PSEN1, CDC14A, PLG, NTN3, FZD3, PTEN, GFAP, CAMKK2, LRFN1, GDPD5, RAC2, KIF20B, NTM, APBB1, MAPK10, SEMA6A, RELN, RTN4RL1, CELSR3, CSN1S1, SACS, EXOC6, NCKIPSD,
GNAO1, EDAR, SNAP25, PTCH1, CHODL, ARF6, SSH2, EPS8, CLSTN3, TEK, NES, FGF1, MAPK8, ZYX, SESTD1, ISYNA1, NSMCE2, GPS1, FBXW7, WNT3, BMP7, NTRK2, POU4F2, ARHGAP4, OLFM1,
FKBP15, CXCL12, EN2, SRF, RTN4RL2, MICAL3, LRFN2, STRAP, PREPL, ISL1, AGO4, PLAT, SDC2, EEF2K, PLEK, TSSK6, STK25, DYRK1A, SHD, CALB1, NEFM, MISP, GSN, MAPK8IP1, ELAVL4,
SEMA6D, PSTPIP1, APC, TUBB6, BUD13, NGDN, FMR1, HS6ST1, ALS2, PCDH17, NOVA1, ARHGEF3, NTNG1, SEPTIN11, MDK, FSCN2, TENM2, ZNF85, TMOD2, CLMP, SRGAP2, DYRK3, KIF15, MAPK9, PTN,
MAST4, NEUROG1, CDK5R1, NCK2, GAS7, KLHL1, PPP1R9B, ROCK1, FES, NOTCH1, KLHL20, MICAL2, SEMA6B, PRKG1, APC2, IGLV2-14, SCN10A, ABLIM1, RGMB, ITGB1, ATCAY, CAMK2G, AGPS, GRIP1, ELAVL3,
DDX20, FGFR1, RAB11B, RAB43, CYS1, VPS8, YKT6, RAB2A, CYTH1, PPA1, FUS, SERPINA4, PIK3C2A, RAB17, PPP1R12A, NKX3-1, PTCH2, STK38L, NME1-NME2, CKAP5, CDC42EP5, HOXB7, PDZD2, DTNBP1, DECR1,
WIPF1, WNT10B, PYGB, PYGL, PSG5, TBCD, PYGM, PLAGL2, NMT1, PLB1, ACKR5, MARK1, MAP4K2, SUPT4H1, PHACTR1, EXOSC2, SFTPA2, CC2D1A, LAP3, LRRC4C, RNF6, VAC14, FGF13, PPP3CA, DFFB,
NBPF8, DLL4, SLC20A2, NPAT, MRAP, PPAN, PPP1R7, OTX1, ELSPBP1, DIS3, HLA-DMA, UBA2, KANK1, SNW1, ANLN, BIN1, ACIN1, SUPT5H, H3-5, CARMIL1, FZD5, SLC2A2, DDX47, GPS2, SIRT7,
SIRT4, ARID1B, SIRT5, IFT122, ACP3, GRIK4, PIAS3, SEC63, HTR1A, THOP1, TNS1, RER1, SIRT6, TRIP10, PIKFYVE, INPP5A, FGF4, NUF2, MAP2K1, SEPTIN6, CHFR, NBPF10, CXCL2, KLK6, WASL,
DAAM1, STOM, KIF1A, UBE2H, ATR, ALOX12, SKAP2, MBL2, SIRT2, KLF6, AHSG, UGCG, SIRT3, CARS1, CAPN2, RAD17, CACNA1B, RAP1GAP, ATL1, VANGL2, AGA, PLTP, ALCAM, SNAI2, PPFIA3,
ALPI, ARF1, UBE2D2, GIPC1, SH3GL2, CHMP4A, DNAJC6, APH1A, LRP8, CDH13, SRI, NME2, PLS1, NELFCD, USP9X, PLD2, PPFIA1, EPB41, PLK1, ADSL, CNOT2, MMD, RABEP1, HNRNPU, SEC13,
WASH7P, GLE1, WASH6P, ZMPSTE24, WASHC1, APP, UGP2, EXO1, PROX1, EIF4G1, MDH2, PPP1R12C, DYNLT1, HAP1, ATOH7, PLXNB2, IGHMBP2, CALB2, SUMO3, MDH1, RAB33A, MAST2, SLC25A16, SNX18, CRK,
FLRT3, ENO2, FOS, PTPA, HTR7, CENPE, PCDH9, DAG1, ADCY1, SUMO2

Gene list: site of polarized growth
Any part of a cell where non-isotropic growth takes place. (Gene Ontology, GO_0030427)
